# Alcohol Use Disorder

Organism: Homo sapiens
Source: Harmonizome dataset DisGeNET Gene-Disease Associations
Set type: disease
Association: gene-disease associations curated from genetic association studies
Measurement: genetic association by data aggregation from genome-wide association and other genetic association studies

Genes (207):
MNAT1, OPRL1, SLC6A3, PPARA, ADH1B, OPN4, TLR4, ST18, SMS, MT-CO2, SLC29A1, GAL, GDNF, NR3C1, CDS1, CDK20, IFNG, ADH4, CCL2, CHRNB3, BAG3, TLR2, UMOD, CCL11, THOP1,
IAPP, GABRA2, BHLHE41, TPH2, CRHR1, PKD2L1, GABRG2, SAT1, TF, HCRT, TMEM97, TBX19, NPY, GLI2, SMR3A, CXCL12, FLT4, FGFR1, QRSL1, MCM5, ACACA, ACE, ZNF469, SNCA, GABBR1,
RAB3D, ADH1C, LXN, GDAP1, CALM2, PTGS2, GRIN2B, HTR3A, MTA2, COMT, TSPO, PNOC, CPSF4, CALM3, BCS1L, PIK3R1, TACR1, LINC02210-CRHR1, TAS2R13, PDE4A, DRD4, LEP, PDE4B, PIP4K2C, GPHN,
OPRK1, ARHGAP22, TCN1, TAS2R16, SNAP91, SORCS2, CHRNA4, NOL3, XDH, CAPS, GGT1, AVP, P2RX4, S100B, GHSR, HTR3B, FKBP5, CCR2, CRH, WASF1, GPR39, IL1B, WASF2, GRM5, TLR6,
TNF, GABRA1, PIP5K1C, SHBG, RAC1, NR1D1, DMTN, TACR3, AKR1A1, CRHBP, PDYN, DDX53, CNR1, NTF3, PPM1G, ACTB, MAP6, HDAC9, CHRNA5, GLO1, HTR4, CHI3L1, ERCC1, CCKAR, PICALM,
ALDH2, ARSI, ALDH1A1, CD1D, NPSR1, EBPL, CYP2E1, IL10, CNTN6, NLRP3, BTG3, CHRNA3, LTBP3, TWIST1, HTR2A, NLN, ANKK1, GLP1R, CYP2D6, PRKCI, APOBEC3C, XIAP, PECAM1, BMAL2, CARTPT,
NRGN, SLC6A4, ADRA1D, GPT, REM1, CXCL8, CXCL10, CNTN5, PER2, DRD3, LGALS1, EZH2, ADRA1A, ALK, OPRM1, BMS1, CHM, IL6, DRD2, TNFSF10, VWF, ADH1A, NPY2R, DBT, BDNF,
FUS, TLR3, TAS2R38, ELK3, EXT1, CALM1, FSHB, TPH1, LHB, FGF2, GABRG1, IGF1, HMGB1, CLMP, GATA4, AHR, NMU, HDAC1, CLOCK, PCSK9, HTR7, CRP, NMUR2, APOL2, COPE,
CAST, OXTR, DRD1, TTC12, TAC1, CD38, MTHFR

Link: https://www.disgenet.org/browser/0/1/0/C0001956
